Organism: Homo sapiens
Source: miEAA, NPInter mature

microRNAs (65):
- hsa-miR-1-3p
- hsa-miR-101-3p
- hsa-miR-1193
- hsa-miR-1206
- hsa-miR-1267
- hsa-miR-1279
- hsa-miR-1284
- hsa-miR-129-2-3p
- hsa-miR-1301-3p
- hsa-miR-130a-3p
- hsa-miR-132-3p
- hsa-miR-135a-5p
- hsa-miR-135b-3p
- hsa-miR-137-3p
- hsa-miR-144-3p
- hsa-miR-16-1-3p
- hsa-miR-203a-3p
- hsa-miR-205-3p
- hsa-miR-206
- hsa-miR-20b-3p
- hsa-miR-2115-3p
- hsa-miR-212-3p
- hsa-miR-23a-3p
- hsa-miR-23b-3p
- hsa-miR-297
- hsa-miR-29b-1-5p
- hsa-miR-29b-2-5p
- hsa-miR-302f
- hsa-miR-3065-3p
- hsa-miR-3119
- hsa-miR-3140-3p
- hsa-miR-3149
- hsa-miR-3163
- hsa-miR-3182
- hsa-miR-323b-3p
- hsa-miR-337-3p
- hsa-miR-367-3p
- hsa-miR-374a-3p
- hsa-miR-379-3p
- hsa-miR-380-3p
- hsa-miR-411-3p
- hsa-miR-425-3p
- hsa-miR-4275
- hsa-miR-432-3p
- hsa-miR-466
- hsa-miR-494-3p
- hsa-miR-495-3p
- hsa-miR-496
- hsa-miR-516a-3p
- hsa-miR-516b-3p
- hsa-miR-548c-3p
- hsa-miR-548p
- hsa-miR-549a-3p
- hsa-miR-568
- hsa-miR-5688
- hsa-miR-570-3p
- hsa-miR-613
- hsa-miR-621
- hsa-miR-628-3p
- hsa-miR-643
- hsa-miR-675-3p
- hsa-miR-7-1-3p
- hsa-miR-7-2-3p
- hsa-miR-944
- hsa-miR-96-3p

microRNA set: TNC
